GO term: absorption of visible light
Species: Drosophila melanogaster
Database: Gene Ontology annotations
Description: The reception of a (visible light) photon by a cell, visible light being defined as having a wavelength within the range 380-780 nm.
Identifier: GO:0016038
Parent terms: is a light absorption
Aspect: biological process
Evidence codes: IMP mutant phenotype

Genes annotated directly (1):
- Rh5 (Rhodopsin 5): involved in, IMP PMID:14645481
